# Hereditary Coproporphyria

Organism: Homo sapiens
Source: Harmonizome dataset DisGeNET Gene-Disease Associations
Set type: disease
Association: gene-disease associations curated from genetic association studies
Measurement: genetic association by data aggregation from genome-wide association and other genetic association studies

OMIM mapping confirmed by DO. [SN]. (Human Disease Ontology, DOID_13269)

Genes (13):
- ACSM3 (acyl-CoA synthetase medium chain family member 3)
- AIP (AHR interacting HSP90 co-chaperone)
- ALAS1 (5'-aminolevulinate synthase 1)
- AMBP (alpha-1-microglobulin/bikunin precursor)
- CPO (carboxypeptidase O)
- CPOX (coproporphyrinogen oxidase)
- CSF2 (colony stimulating factor 2)
- HIF1A (hypoxia inducible factor 1 subunit alpha)
- HRC (histidine rich calcium binding protein)
- LAMC2 (laminin subunit gamma 2)
- PPOX (protoporphyrinogen oxidase)
- PRSS1 (serine protease 1)
- PTPN6 (protein tyrosine phosphatase non-receptor type 6)

Link: https://www.disgenet.org/browser/0/1/0/C0162531
